Organism: Schizosaccharomyces pombe
Source: PomBase single-locus phenotype annotations

Genes whose perturbation gives this phenotype (3):
- rad51 (RecA family recombinase RAD51): rad51delta (deletion, Other) PMID:27343236
- hip3 (histone chaperone Hip3): hip3delta (deletion, Other) PMID:27343236
- pst1 (Clr6 I prime and Rpd3L histone deacetylase complex subunit Pst1): pst1-1 (partial_amino_acid_deletion, Not assayed or wild type, cell growth assay) PMID:10022921

Phenotype: decreased transposition
A cellular process phenotype observed in the vegetative growth phase of the life cycle in which the occurrence of transposition is decreased.
Identifier: FYPO:0000593
Synonyms: decreased transposable element transposition; decreased transposition during vegetative growth; reduced transposition
Parent terms: is a abnormal transposition
